# lipoma

Organism: Danio rerio
Source: Alliance of Genome Resources disease annotations
Evidence codes: IEA electronic annotation

A cell type benign neoplasm that is composed of lipocytes.

Associated genes (1):
- hmga2 (high mobility group AT-hook 2): implicated via orthology, IEA based on HMGA2 (Hsa)

Further genes annotated to more specific terms (1):
pik3ca

Identifier: DOID:3315
Synonyms: atypical lipoma; atypical lipomas; benign lipomatous tumor; benign tumor of adipose tissue; Fatty Tumor; Hibernoma
Parent terms: is a cell type benign neoplasm; is a connective tissue benign neoplasm; is a Adipose Tissue Neoplasms
Child terms with annotated genes: CLOVES syndrome (1)
